mitochondrial citrate transmembrane transport
Danio rerio, Gene Ontology annotations

The directed movement of citrate, 2-hydroxy-1,2,3-propanetricarboxylate, into or out of a mitochondrial matrix.

Identifier: GO:0006843
Parent terms: is a citrate transport; is a mitochondrial tricarboxylic acid transmembrane transport
Aspect: biological process
Evidence codes: IBA biological aspect of ancestor; ISS sequence or structural similarity

Genes annotated directly (2):
- slc25a1a (solute carrier family 25 member 1a): involved in, ISS; IBA
- slc25a1b (slc25a1 solute carrier family 25 member 1b): involved in, ISS; IBA
